Organism: Drosophila melanogaster
Source: FlyBase phenotype annotations (phenotypic class, or the anatomical structure affected)

Genes whose perturbation gives this phenotype (2):
- bnl (branchless): bnl<hs.PS> PMID:12194851; bnl<αTub84B.PS> (somatic clone, cell non-autonomous) PMID:12194851
- btl (breathless): btl<KR.hs> PMID:12194851; btl<λ.hs> PMID:12194851

Phenotype: air sac tracheoblast of dorsal mesothoracic disc
